Organism: Homo sapiens
Source: ChEA3 tissue library, colon
Content: genes co-expressed with the factor in samples of this tissue

Co-expressed genes (300):
C2orf69 PALS2 MICU1 GAPVD1 CCSAP SLC39A9 DCUN1D3 ZNF124 DNA2 MINDY2 ULBP3 SPAST GTF2H1 RP11-728K20.1 UXS1 POLH FANCM PMS2 RPSAP61 ZNF184 KCNB2 KLHL8 MATCAP2 PLLP ZNF878
RIMBP3C ANKRD31 CPSF2 DIS3 SAMD8 FBXO33 MED6 RBM27 THAP5 FNIP1 HSPA4 SIRT1 SUPV3L1 MAN1A2 CDKL4 IFNWP2 STOX1 KLHL7 ZNF286A RP11-355O1.7 PPP4R2 RBBP5 DENR HOMER1 RP11-1035H13.3
HSP90AA6P ARL13B DNAH10 STYX LRRC8E ADAM17 EML5 BTBD1 DPY19L1P2 ZNF92 GTF2IP5 ZNF501 TMEM64 RP11-723O4.6 CRCP INTS2 PCYOX1 RP11-342M1.6 GLCE B3GNT4 DIS3L SBNO1 IFNA1 RAD54B RP11-496I2.5
CCDC126 MIMS1 RPL32P29 ESCO1 HSF2 TAF4B SNIP1 VRK1 NUTM2E NOCT WDR43 AD000091.3 S100A5 TNPO1 KDSR RLF SAR1A ZSCAN12P1 H1-4 RPL17P22 ZBTB11 EAF1 TYW1B NUTM2F RP11-667F9.1
MPHOSPH9 HSPA4L SPATA31H1 ATP6V1A RRN3 ZBTB41 ZNF670 NUP133 EEF1A1P4 WDHD1 SREK1IP1 ATG16L1 CDC14B DBR1 NOC3L AMFR RTN4R SENP5 USP38 TMED4 ZNF204P KLHL15 GPER1 KLK7 PRPS2
CEP97 ZNRF3 CRNKL1 CFAP161 PLEKHA8 ZNF398 WDR45BP1 BAZ1A ZNF35 TENT4B MBOAT2 HPSE ZNF451 MED1 MCM9 TXNRD3 GATC NPAT MBLAC2 CTDSPL2 NUP54 H2BC12L NKX2-5 ID2 PMS2P6
H2BC12 NR1D2 EPHA1 CLPX EIF4BP7 RPL36AP15 AFG2A REST TTC27 FAF1 ZKSCAN5 GAS2L3 EEF1GP1 EEF1A1P1 FANCB IRX2 CAMSAP1 KNL1 PRKCI ULBP1 TIGD3 H1-2 EARS2 HACD3 EEF1A1P9
PSMD14 CEP192 STAG1 KIF11 MIS18BP1 GOPC RP11-342M1.7 SDE2 CBX8 RNF216P1 H3C6 CCDC77 MEX3C CCDC138 ZWILCH H2AC25 DLGAP5 RGS9BP MSX2 CARNMT1 FGF9 TMEM117 PSMC6 MEMO1 ERCC6L
AZIN1 AQR USP37 FAM169A TSLIG2 SOCS7 LRRC58 TRIM23 PITHD1 MSH4 RBBP4 SMARCAD1 CEP76 COA7 ANKRD13C RANBP6 ZBTB35 NKIRAS1 PDK3 GUCY2D TMEM38B IGFL2 LMBR1 MANBA IFITM10
GS1-124K5.2 H2BC27P TMTC3 PSMA2 MTPAP SUZ12 DDX6 TFAM BRIP1 COQ3 ZNF121 ATP6V1C1 OSBPL8 CNIH1 ZNF77 H2AC12 OXR1 DBF4 BAMBI ZMYM1 B3GALNT2 CEP128 EGFR UBR1 HAT1
TRAPPC8 ATP6V1E1P1 POLR2B RO60 TTPAL H1-6 PALS1 TWF1P1 WDR36 MOB1B LSM11 TBC1D15 RP11-1378G18.1 CDCA2 KIF14 TMEM38A RUFY2 NAPG HRNR CCDC187 SMU1 PCDHAC1 PTCD3 AUNIP RFWD3
ABCE1 RPL4 DCAF16 LL0XNC01-131B10.2 DDX21 UBE3C H2BC5 SLC25A52 ZC3H14 SNX16 MINAR1 POTEF RPL22L1 CEP152 RNF139 H2BP1 H2AC7 TEX10 H2BC9 UTP15 ICMT H3C2 RP11-863K10.4 LRP8 FAM53A

Transcription factor: LIN54 (lin-54 DREAM MuvB core complex component)
